# pat-12

Organism: Caenorhabditis elegans
Source: WormEnrichr library PPI Hubs BioGRID 2018
Set type: interaction partners of the named gene

Genes (106):
abi-1 abl-1 ain-2 alp-1 aps-1 atn-1 atz-1 azin-1 brp-1 C01G6.4 C02F12.8 C03A7.13 C06E7.4 C17E7.4 C27H5.2 C33G3.6 ccdc-149 ccep-135 cpi-1 drh-1 dsh-2 dyf-17 eat-6 edc-4 elks-1
eor-1 eps-8 F01G10.5 F01G12.6 F13A7.11 F15E6.3 F20C5.6 F22E12.1 F36G3.1 F39H12.1 F53B1.3 F53C11.5 F54D5.15 F59C12.3 F59E12.9 feh-1 flap-1 gfi-1 gld-3 gldi-9 golg-2 grdn-1 gsy-1 hrpf-1 hrpf-2
ifa-1 ifb-2 ifp-1 inso-1 K08E7.5 kin-10 lbp-6 lfi-1 lim-8 lin-5 lit-1 lst-1 magu-4 meg-2 mex-6 mig-5 mua-6 myo-3 ndub-10 nmy-1 nuo-2 pals-17 pbs-5 R02F2.5 R148.3
rotr-1 rpl-11.2 rsy-1 sorb-1 spdl-1 spig-11 sqst-2 srlf-19 stip-1 syd-2 T05F1.4 T26C12.3 T28C6.7 tac-1 tbc-2 tns-1 trak-1 unc-15 unk-1 uso-1 vab-23 W09B7.2 wdr-62 Y119C1A.1 Y22D7AL.10
Y77E11A.7 zfp-3 ZK1240.2 ZK686.3 ZK849.1 zyg-8
